Organism: Homo sapiens
Source: Enrichr library DisGeNET
Set type: genes associated with a disease
Resource: https://www.disgenet.org

Genes (22):
ABCA1, ABCG8, ADAMTS3, APOB, APOE, CETP, CPT1A, DOCK7, FADS1, GCKR, GPC5, LDLR, LPL, MINK1, MLXIPL, NTAN1, PDXDC1, PLTP, POLR1HASP, RRN3, TOMM40, USP24

Set: Lipids measurement
